TRAPPC13
Homo sapiens, Harmonizome dataset Pathway Commons Protein-Protein Interactions

trafficking protein particle complex 13.  (NCBI Entrez Gene Database, 80006)

Link: http://www.ncbi.nlm.nih.gov/gene/80006
Set type: interacting protein
Association: protein-protein associations from low-throughput or high-throughput protein-protein interaction data
Measurement: association by data aggregation

Genes (15):
TRAPPC2L, HNF1A, TRAPPC1, UBC, TRAPPC3, TRAPPC8, HNF4A, TRAPPC12, TRAPPC4, NRF1, TRAPPC11, TRAPPC10, CAD, FASN, TRAPPC6A
